# dUDP biosynthetic process

Organism: Pseudomonas aeruginosa PAO1
Source: Gene Ontology annotations
Aspect: biological process
Evidence codes: IBA biological aspect of ancestor

The chemical reactions and pathways resulting in the formation of dUDP, deoxyuridine diphosphate (2'-deoxy-5'-uridylyl phosphate).

Genes annotated directly (1):
- tmk (thymidylate kinase): involved in, IBA

Identifier: GO:0006227
Synonyms: dUDP anabolism; dUDP biosynthesis; dUDP formation; dUDP synthesis
Parent terms: is a deoxyribonucleoside diphosphate biosynthetic process; is a pyrimidine deoxyribonucleoside diphosphate biosynthetic process; is a pyrimidine deoxyribonucleotide biosynthetic process; is a dUDP metabolic process
